# NVP-AEW541

Organism: Homo sapiens
Source: DGIdb

Targets (5):
- BRAF (B-Raf proto-oncogene, serine/threonine kinase): JAX-CKB
- DDIT3 (DNA damage inducible transcript 3): CIViC
- IGF1R (insulin like growth factor 1 receptor): inhibitor; GuideToPharmacology
- PIK3CA (phosphatidylinositol-4,5-bisphosphate 3-kinase catalytic subunit alpha): JAX-CKB
- PTEN (phosphatase and tensin homolog): JAX-CKB
